# positive regulation of voltage-gated potassium channel activity

Organism: Homo sapiens
Source: Gene Ontology annotations
Aspect: biological process
Evidence codes: IDA direct assay

Any process that activates or increases the frequency, rate or extent of voltage-gated potassium channel activity.

Genes annotated directly (4):
- LRRC52 (leucine rich repeat containing 52): involved in, IDA PMID:22547800
- LRRC26 (leucine rich repeat containing 26): involved in, IDA PMID:22547800
- LRRC38 (leucine rich repeat containing 38): involved in, IDA PMID:22547800
- LRRC55 (leucine rich repeat containing 55): involved in, IDA PMID:22547800

Identifier: GO:1903818
Synonyms: positive regulation of voltage gated potassium channel activity; positive regulation of voltage-dependent potassium channel activity; positive regulation of voltage-gated potassium ion channel activity; positive regulation of voltage-sensitive potassium channel; up regulation of voltage gated potassium channel activity; up regulation of voltage-dependent potassium channel activity
Parent terms: is a positive regulation of cation channel activity
